# PC(18:3(6Z,9Z,12Z)/20:1(11Z))

Organism: Homo sapiens
Source: Harmonizome dataset HMDB Metabolites of Enzymes
Set type: metabolite
Association: protein-metabolite associations by manual literature curation
Measurement: association by literature curation

Genes (77):
ABCB4 APOA5 ARFGAP1 ATP10A ATP10B ATP10D ATP11A ATP11B ATP11C ATP8A1 ATP8A2 ATP8B1 ATP8B2 ATP8B3 ATP8B4 ATP9A BDH1 CEPT1 CHKA CHPT1 CLC LCAT LPCAT1 LPCAT2 LPCAT3
LRAT LYPLA1 LYPLA2 MOGAT2 PCTP PCYT1A PCYT1B PEBP1 PEBP4 PEMT PITPNA PITPNB PITPNM1 PITPNM2 PITPNM3 PLA2G10 PLA2G12A PLA2G12B PLA2G15 PLA2G1B PLA2G2A PLA2G2C PLA2G2D PLA2G2E PLA2G2F
PLA2G3 PLA2G4A PLA2G4B PLA2G4C PLA2G4D PLA2G4E PLA2G4F PLA2G5 PLA2G6 PLB1 PLCD3 PLD1 PLD2 PLD3 PLD4 PLD6 PLSCR1 PLSCR2 PLSCR3 PLSCR4 PLSCR5 PLTP PNPLA6 PTDSS1 SCGB1A1
SGMS1 SGMS2

Link: http://www.hmdb.ca/metabolites/HMDB08176
